GO term: urate oxidase activity
Species: Macaca mulatta
Database: Gene Ontology annotations
Description: Catalysis of the reaction: urate + O2 + H2O = 5-hydroxyisourate + H2O2.
Identifier: GO:0004846
Parent terms: is a oxidoreductase activity, acting on other nitrogenous compounds as donors, oxygen as acceptor
Aspect: molecular function
Evidence codes: IBA biological aspect of ancestor; IEA electronic annotation

Genes annotated directly (1):
- UOX (urate oxidase): enables, IEA; IBA
